Organism: Homo sapiens
Source: miEAA, miRTarBase mature

microRNAs (34):
hsa-miR-650, hsa-miR-92a-3p, hsa-miR-377-5p, hsa-miR-16-5p, hsa-miR-92b-3p, hsa-miR-3160-3p, hsa-miR-363-3p, hsa-miR-6849-3p, hsa-miR-6720-5p, hsa-miR-6511a-5p, hsa-miR-24-3p, hsa-miR-7703, hsa-miR-5186, hsa-miR-2467-3p, hsa-miR-558, hsa-miR-1247-3p, hsa-miR-32-5p, hsa-miR-3612, hsa-miR-455-3p, hsa-miR-508-5p, hsa-miR-25-3p, hsa-miR-6512-3p, hsa-miR-1827, hsa-miR-4487, hsa-miR-6086,
hsa-miR-1910-3p, hsa-miR-367-3p, hsa-miR-4325, hsa-miR-423-3p, hsa-miR-6516-5p, hsa-miR-766-3p, hsa-miR-6499-3p, hsa-miR-4257, hsa-miR-98-5p

microRNA set: NARF
